Organism: Rattus norvegicus
Source: miEAA, GO Annotations indirect mature

microRNAs (3):
rno-miR-24-3p rno-miR-1-3p rno-miR-16-5p

microRNA set: phosphatidylinositol-4,5-bisphosphate binding (GO:0005546)
